Set: Abnormal Pancreas Morphology MP:0001944
Species: Mus musculus
Database: Enrichr library MGI Mammalian Phenotype Level 4 2024
Set type: genes associated with a phenotype
Resource: http://www.informatics.jax.org/

Genes (81):
- Atf4 (activating transcription factor 4)
- Hddc3 (HD domain containing 3)
- Strip2 (striatin interacting protein 2)
- Mogs (mannosyl-oligosaccharide glucosidase)
- Pax6 (paired box 6)
- Raly (hnRNP-associated with lethal yellow)
- Tmed6 (transmembrane p24 trafficking protein 6)
- Onecut1 (one cut domain, family member 1)
- Ankrd13c (ankyrin repeat domain 13c)
- Cndp2 (CNDP dipeptidase 2)
- Egfr (epidermal growth factor receptor)
- Phtf1 (putative homeodomain transcription factor 1)
- Ate1 (arginyltransferase 1)
- Zic2 (zinc finger protein of the cerebellum 2)
- Rgcc (regulator of cell cycle)
- Arl3 (ADP-ribosylation factor-like 3)
- Mmut (methylmalonyl-Coenzyme A mutase)
- Erbb3 (erb-b2 receptor tyrosine kinase 3)
- Dnaaf4 (dynein axonemal assembly factor 4)
- Bmp6 (bone morphogenetic protein 6)
- Ift88 (intraflagellar transport 88)
- Mplkip (M-phase specific PLK1 intereacting protein)
- Tsnax (translin-associated factor X)
- Crygc (crystallin, gamma C)
- Zfp451 (zinc finger protein 451)
- Spink1 (serine peptidase inhibitor, Kazal type 1)
- Trim37 (tripartite motif-containing 37)
- Tecr (trans-2,3-enoyl-CoA reductase)
- Zcwpw1 (zinc finger, CW type with PWWP domain 1)
- Klhl6 (kelch-like 6)
- Calhm2 (calcium homeostasis modulator family member 2)
- Cftr (CF transmembrane conductance regulator)
- Casr (calcium-sensing receptor)
- Sel1l (sel-1 suppressor of lin-12-like (C. elegans))
- Nkx2-2 (NK2 homeobox 2)
- Poc1b (POC1 centriolar protein B)
- Serpinf1 (serine (or cysteine) peptidase inhibitor, clade F, member 1)
- Sox11 (SRY (sex determining region Y)-box 11)
- Spata22 (spermatogenesis associated 22)
- Vrk3 (vaccinia related kinase 3)
- Cadps2 (Ca2+-dependent activator protein for secretion 2)
- Slc40a1 (solute carrier family 40 (iron-regulated transporter), member 1)
- B2m (beta-2 microglobulin)
- Gramd2a (GRAM domain containing 2A)
- Ccpg1 (cell cycle progression 1)
- Thbs1 (thrombospondin 1)
- Nnmt (nicotinamide N-methyltransferase)
- Cacna1i (calcium channel, voltage-dependent, alpha 1I subunit)
- Clcnka (chloride channel, voltage-sensitive Ka)
- Lztfl1 (leucine zipper transcription factor-like 1)
- Tspan32 (tetraspanin 32)
- Ppt2 (palmitoyl-protein thioesterase 2)
- Pdlim4 (PDZ and LIM domain 4)
- Mgrn1 (mahogunin, ring finger 1)
- Pgm3 (phosphoglucomutase 3)
- Rnd2 (Rho family GTPase 2)
- Pkd2 (polycystin 2, transient receptor potential cation channel)
- Pax4 (paired box 4)
- Atp8b1 (ATPase, class I, type 8B, member 1)
- Hes1 (hes family bHLH transcription factor 1)
- Calcb (calcitonin-related polypeptide, beta)
- Gdf11 (growth differentiation factor 11)
- Isl1 (ISL1 transcription factor, LIM/homeodomain)
- Invs (inversin)
- Mmp15 (matrix metallopeptidase 15)
- Men1 (multiple endocrine neoplasia 1)
- Scrib (scribbled planar cell polarity)
- Uox (urate oxidase)
- Btbd17 (BTB domain containing 17)
- Dnah5 (dynein, axonemal, heavy chain 5)
- Agtr2 (angiotensin II receptor, type 2)
- Stk26 (serine/threonine kinase 26)
- Bhlha15 (basic helix-loop-helix family, member a15)
- Nfil3 (nuclear factor, interleukin 3, regulated)
- G2e3 (G2/M-phase specific E3 ubiquitin ligase)
- Gnptab (N-acetylglucosamine-1-phosphate transferase, alpha and beta subunits)
- Pitx2 (paired-like homeodomain transcription factor 2)
- Tbx1 (T-box 1)
- E2f1 (E2F transcription factor 1)
- Tmem248 (transmembrane protein 248)
- Trap1 (TNF receptor-associated protein 1)
